Organism: Rattus norvegicus
Source: Gene Ontology annotations
Aspect: molecular function
Evidence codes: IBA biological aspect of ancestor; IEA electronic annotation; IMP mutant phenotype; ISO sequence orthology; ISS sequence or structural similarity

Genes annotated directly (1):
- Cckbr: enables, IMP PMID:1528881; IEA; ISS; IBA; 1 more

GO term: gastrin receptor activity
Combining with gastrin and transmitting the signal across the membrane by activating an associated G-protein to initiate a change in cell activity.
Identifier: GO:0015054
Parent terms: is a G protein-coupled peptide receptor activity
